# KLF12 (KLF transcription factor 12) (part 2 of 3)

Organism: Homo sapiens
Source: UniBind robust binding sites
Method: ChIP-seq peaks with a well-placed motif match, within 1000 bases of a transcription start site; from most of the collection's experiments

Genes with a site, most supported first, continued:
SPSB3 HAGH FAHD1 MSRB1 GFER ZNF598 NHERF2 E4F1 ECI1 RNPS1 ENSG00000260778 ABCA3 ABCA17P CCNF TBC1D24 AC106820.4 ATP6V0C ENSG00000259784 CEMP1 MIR3178 PDPK1 ENSG00000215154 LOC652276 ENSG00000260565 KCTD5
ENSG00000279901 ELOB AC092117.1 LOC101929566 FLYWCH2 ENSG00000289222 PAQR4 PKMYT1 AC004233.3 HCFC1R1 THOC6 MMP25 LOC124900372 ZSCAN10 LOC124903629 ZNF205 ZNF213 ZNF213-AS1 LINC00921 ENSG00000290183 ZNF263 TIGD7 ZNF75A ZNF174 ZSCAN32
MIR6126 IFT38 CREBBP LINC01569 ENSG00000288935 PAM16 VASN CORO7-PAM16 CORO7 HMOX2 NMRAL1 CDIP1 MGRN1 NUDT16L1 DNAAF8 ANKS3 ZNF500 ROGDI ENSG00000285952 PPL SEC14L5 EEF2KMT AC026458.2 METTL22 CARHSP1
CARHSP1-DT USP7 HAPSTR1 EMP2 SOCS1 RMI2 LOC105371083 LITAF TXNDC11 ZC3H7A AC010654.1 GSPT1 CPPED1 MRTFB MIR193BHG PARN BFAR PDXDC1 NTAN1 PKD1P6 AC126763.1 MIR3180-4 NDE1 CEP20 RPS15A
ARL6IP1 ENSG00000260342 SMG1 ENSG00000260352 ENSG00000260430 ITPRIPL2 ENSG00000261427 SYT17 TMC5 AC130456.4 KNOP1 IQCK THUMPD1 REXO5 ERI2 CRYM ABCA15P SMG1P3 ENSG00000291073 ENSG00000258186 METTL9 RRN3P1 UQCRC2 AC092119.2 SDR42E2
EEF2K POLR3E CDR2 CDR2-DT SMG1P1 RRN3P3 ENSG00000291060 USP31 GGA2 UBFD1 EARS2 PLK1 RBBP6 LINC01567 TNRC6A ARHGAP17 ENSG00000260714 ZKSCAN2 ZKSCAN2-DT KDM8 XPO6 ATXN2L AC145285.3 SH2B1 TUFM
AC133550.3 ATP2A1 ATP2A1-AS1 RABEP2 NFATC2IP ENSG00000205534 ENSG00000279583 SLC7A5P1 ENSG00000288632 MAZ AC009133.4 AC009133.2 ENSG00000280607 SEZ6L2 ASPHD1 KCTD13 ENSG00000247735 TMEM219 TAOK2 HIRIP3 INO80E DOC2A LOC112694756 TBX6 MAPK3
CORO1A ENSG00000261416 SMG1P5 ENSG00000273724 CD2BP2 ENSG00000260219 TBC1D10B ZNF48 ZNF771 ZNF768 ENSG00000278922 ZNF747 ZNF747-DT ENSG00000261459 ZNF764 ZNF688 AC002310.2 ENSG00000288983 PRR14 FBRS PHKG2 ENSG00000280211 ZNF629 MIR762HG MIR4519
BCL7C MIR762 FBXL19 FBXL19-AS1 ORAI3 ENSG00000261487 SETD1A AC135048.3 HSD3B7 AC135050.3 ZNF668 ZNF646 BCKDK KAT8 AC135050.5 FUS ZNF843 ARMC5 AC026471.1 AC026471.3 AC023824.1 LOC112268173 VPS35 ORC6 HDIP1
GPT2 DNAJA2 DNAJA2-DT PHKB ITFG1 SIAH1 CNEP1R1 TENT4B ADCY7 BRD7 AC007493.2 NKD1 CYLD CYLD-AS1 MIR3181 SALL1 LOC105371256 CHD9 AKTIP IRX3 ENSG00000245694 IRX5 ENSG00000289307 IRX6 AMFR
MT2A NUP93 NUP93-DT SLC12A3 HERPUD1 NLRC5 CPNE2 ENSG00000260148 RSPRY1 PSME3IP1 ARL2BP PLLP DOK4 CCDC102A USB1 ZNF319 CFAP20 ENSG00000260927 CSNK2A2 CFAP263 GINS3 AC009118.2 SETD6 ENSG00000289004 CMTM3
CMTM4 DYNC1LI2 DYNC1LI2-DT PDP2 PHAF1 B3GNT9 NOL3 MATCAP1 ELMO3 FBXL9P TMEM208 PLEKHG4 LRRC36 KCTD19 ZDHHC1 RIPOR1 AC027682.6 CTCF LOC100505942 CARMIL2 ACD PARD6A GFOD2 TSNAXIP1 RANBP10
THAP11 NUTF2 EDC4 NRN1L PSKH1 ENSG00000261884 SLC12A4 DPEP2 ESRP2 AC020978.4 PLA2G15 SMPD3 AC099521.3 ZFP90 CDH1 SNTB2 PDF NIP7 COG8 CYB5B WWP2 PDXDC2P-NPIPB14P PDXDC2P ENSG00000290709 ST3GAL2
MTSS2 VAC14 ZNF23 ENSG00000247324 PHLPP2 AC009097.4 ATXN1L ZNF821 IST1 AC009053.2 PDPR2P GLG1 FA2H WDR59 AC099508.1 ZFP1 CFDP1 AC009163.7 CHST6 TMEM231 AC025287.2 GABARAPL2 MON1B NUDT7 VAT1L
WWOX C16orf46 ENSG00000245059 GCSH ENSG00000260643 ENSG00000284512 ENSG00000197943 MPHOSPH6 ENSG00000261029 HSBP1 CDH13-AS2 ENSG00000288849 NECAB2 MBTPS1 ENSG00000260018 HSDL1 DNAAF1 MEAK7 USP10 KIAA0513 ENSG00000289551 CIBAR2 GSE1 GINS2 CLMB
FOXF1 FENDRR MTHFSD FLJ30679 C16orf95 C16orf95-DT FBXO31 MAP1LC3B ZCCHC14 ZCCHC14-DT SLC7A5 BANP ZFPM1 CYBA MVD SNAI3-AS1 SNAI3 ENSG00000224888 PIEZO1 CDT1 APRT LOC101927793 ACSF3 SLC22A31 ZNF778
ZNF778-DT ENSG00000197912 CHMP1A SPATA33 CDK10 LINC02166 SPATA2L VPS9D1 ZNF276 FANCA TCF25 CENPBD1P AFG3L1P DBNDD1 DRC4 PRDM7 RPH3AL ENSG00000262294 TLCD3A GLOD4 MRM3 NXN ABR YWHAE CRK
INPP5K PITPNA-AS1 PITPNA RILP PRPF8 AC130343.2 TLCD2 WDR81 MIR22HG RPA1 SMYD4 DPH1 OVCA2 AC090617.10 SMG6 SRR SGSM2 MNT PAFAH1B1 MIR6776 CLUH AC005696.1 CCDC92B RAP1GAP2 CTNS
SHPK ENSG00000262304 EMC6 TAX1BP3 P2RX5 P2RX5-TAX1BP3 NCBP3 CAMKK1 ANKFY1 UBE2G1 MYBBP1A MED11 AC091153.4 PLD2 PFN1 SPAG7 AC004771.4 KIF1C INCA1 ZNF594 ZNF594-DT PIMREG TXNDC17 KIAA0753 LOC122526780
MED31 C17orf100 BACC1 SLC16A13 ENSG00000279812 DLG4 DVL2 GABARAP ENSG00000279641 ELP5 CTDNEP1 SLC2A4 EIF5A NEURL4 ENSG00000224647 ACAP1 KCTD11 TMEM102 CHRNB1 ZBTB4 ENSG00000181222 TNFSF12 TNFSF12-TNFSF13 FXR2 EFNB3
DNAH2 ENSG00000288748 ENSG00000288929 CNTROB TRAPPC1 ENSG00000279174 PER1 VAMP2 ENSG00000263620 TMEM107 ENSG00000266824 BORCS6 LINC00324 RANGRF SLC25A35 RPL26 ENSG00000263809 ENSG00000288750 NDEL1 MYH10 MFSD6L USP43 AC118755.2 AC015908.2 ENSG00000289964
ZNF18 ENSG00000289910 MAP2K4 RPL21P122 ELAC2 HS3ST3A1 COX10 COX10-DT HS3ST3B1 ENSG00000251537 AC005324.5 ADORA2B TTC19 ZSWIM7 UBB SNHG29 ENSG00000277108 ZNF624 AC098850.2 LINC03227 PLD6 COPS3 NT5M MED9 RASD1
PEMT AC020558.1 SREBF1 GID4 ATPAF2 DRG2 ALKBH5 FLII SHMT1 PRPSAP2 B9D1 AC124066.1 MAPK7 ALDH3A2 ULK2 AC015726.2 SPECC1 USP22 ENSG00000289453 MAP2K3 AC068418.1 LINC02693 ENSG00000266673 WSB1 MIR4522
LINC03146 KSR1 NOS2 LYRM9 ENSG00000266202 PYY2 TMEM97 TNFAIP1 IFT20 POLDIP2 VMA12 ENSG00000258924 SARM1 SLC46A1 UNC119 PIGS ALDOC BLTP2 PROCA1 TLCD1 AC010761.6 NEK8 TRAF4 AC010761.2 FAM222B
FLOT2 AC024267.6 DHRS13 PHF12 SEZ6 TAOK1 AC068025.1 MIR4523 GIT1 AC104564.4 SSH2 AC023389.1 BLMH AC005562.1 ENSG00000248121 ENSG00000290395 CRLF3 TEFM RNF135 AC138207.4 ENSG00000264148 ENSG00000266865 LOC107984974 RAB11FIP4 UTP6
LRRC37B ENSG00000264300 ENSG00000277511 RHBDL3 ENSG00000287506 ZNF207 MIR632 PSMD11 CDK5R1 MYO1D MYO1D-DT TMEM98 LIG3 RFFL RAD51D NLE1 SLFN11 AP2B1 RDM1 ZNHIT3 PIGW MYO19 GGNBP2 DHRS11 ENSG00000275613
AATF ACACA TADA2A SYNRG AC243585.2 NPEPPSP1 MRPL45 SOCS7 EPOP MIR4726 CISD3 LOC100287808 PCGF2 PIP4K2B LASP1 RDM1P5 FBXL20 AC005288.1 PNMT MIEN1 GSDMA MED24 THRA MSL1 RARA
ENSG00000287644 SMARCE1 AC073508.3 KRT19 ENSG00000278954 EIF1 JUP P3H4 FKBP10 NT5C3B KLHL11 ACLY CNP NKIRAS2 DNAJC7 RAB5C ENSG00000267261 ENSG00000267658 KCNH4 GHDC STAT3 CAVIN1 ATP6V0A1 NAGLU ENSG00000266929
HSD17B1-AS1 COASY TUBG1 RETREG3 TUBG2 PTGES3L-AARSD1 RUNDC1 PTGES3L RPL27 VAT1 LOC124904138 LINC00910 RNU2-4P ENSG00000288909 ETV4 DUSP3 MPP3 MPP2 TMEM101 HDAC5 HROB TMUB2 ASB16-AS1 UBTF AC003102.1
SLC25A39 LOC124904009 GRN FAM171A2 GPATCH8 DBF4B GJC1 EFTUD2 DNAAF19 C1QL1 NMT1 DCAKD PLCD3 ACBD4 HEXIM1 AC142472.1 HEXIM2 ENSG00000224505 FMNL1 ENSG00000267121 ENSG00000233483 ENSG00000267278 ARHGAP27 PLEKHM1 ENSG00000291175
CRHR1 MAPT ENSG00000264589 MAPT-IT1 KANSL1 KANSL1-AS1 WNT3 RPRML ENSG00000291209 CDC27 ENSG00000228782 ENSG00000291120 NPEPPS KPNB1 LRRC46 MRPL10 SP2 ENSG00000264920 PNPO ENSG00000234494 CDK5RAP3 NFE2L1 NFE2L1-DT SNX11 SKAP1
HOXB6 ENSG00000244649 LINC03057 TTLL6 CALCOCO2 UBE2Z ENSG00000248278 IGF2BP1 AC091133.3 PHOSPHO1 FLJ40194 ZNF652 ZNF652-AS1 PHB1 SPOP SLC35B1 AC015795.1 FAM117A KAT7 DLX4 ITGA3 PICART1 PDK2 XYLT2 ACSF2
CACNA1G LUC7L3 TOB1 TOB1-AS1 SPAG9 NME2 MBTD1 UTP18 TOM1L1 HLF PCTP DGKE C17orf67 SCPEP1 AKAP1 AKAP1-DT CUEDC1 AC015813.4 VEZF1 ENSG00000280233 SRSF1 ENSG00000266086 DYNLL2 DYNLL2-DT SUPT4H1
RNF43 ENSG00000285897 MTMR4 ENSG00000289147 SEPTIN4 TRIM37 LOC124904039 SMG8 YPEL2 CLTC AC091271.1 VMP1 PTRH2 RNFT1 RNFT1-DT USP32 PPM1D BCAS3 METTL2A TLK2 MRC2 LOC107985020 MARCHF10 MARCHF10-DT TANC2
AC005972.3 CYB561 ACE KCNH6 DCAF7 ENSG00000288894 TACO1 MAP3K3 STRADA CCDC47 DDX42 SMARCD2 PRR29 ERN1 ENSG00000289957 TEX2 POLG2 DDX5 CEP95 SMURF2 MIR6080 LRRC37A3 AMZ2P1 GNA13 RGS9
CEP112 HELZ NOL11 BPTF KPNA2 ENSG00000237854 LOC124904048 ENSG00000291214 AMZ2 AC005332.4 ENSG00000290793 AC005332.1 SLC16A6 ARSG WIPI1 PRKAR1A ABCA5 MAP2K6 KCNJ2 KCNJ2-AS1 SOX9 SOX9-AS1 COG1 VCF1 MTNAP1
CDC42EP4 GPRC5C NHERF1 ENSG00000266036 MIR3615 NAT9 SLC38A12 FDXR CDR2L ATP5PD KCTD2 SLC16A5 NT5C ENSG00000279035 NUP85 MRPS7 GGA3 SLC25A19 GRB2 ENSG00000265342 LLGL2 RECQL5 SAP30BP ITGB4 GALK1
WBP2 TRIM65 AC087289.2 MRPL38 FBF1 ACOX1 TEN1 TEN1-CDK3 EXOC7 PRPSAP1 AANAT UBE2O RHBDF2 ST6GALNAC2 MXRA7 JMJD6 METTL23 MFSD11 SRSF2 MIR636 SEC14L1 SEPTIN9 TNRC6C TMC6 SYNGR2
TK1 AFMID BIRC5 ENSG00000279886 SOCS3 SOCS3-DT ENSG00000267432 CYTH1 USP36 CANT1 CBX2 CBX8 CBX4 GAA EIF4A3 ENSG00000279259 SLC26A11 SGSH RNF213 ENDOV RNF213-AS1 AC120024.1 RPTOR ENSG00000289764 ENSG00000280351
CEP131 ENSG00000185168 RENO1 AC110285.5 ENSG00000279692 ACTG1 ENSG00000289182 NPLOC4 TSPAN10 HGS ARL16 SLC25A10 MCRIP1 P4HB ARHGDIA ANAPC11 ALYREF ASPSCR1 LRRC45 CENPX RAC3 DCXR DCXR-DT DUS1L FASN
CCDC57 CSNK1D ENSG00000287737 HEXD OGFOD3 CYBC1 AC132938.6 NARF NARF-AS2 FOXK2 WDR45B ENSG00000279613 RAB40B ENSG00000289945 FN3KRP ENSG00000263063 TBCD QTGAL USP14 THOC1 ENSG00000263884 YES1 AP000894.4 MYL12A AP005329.3
MYL12B MYL12-AS1 AP002478.2 LINC00667 ENSG00000264575 AP001496.2 EPB41L3 L3MBTL4 ARHGAP28 ENSG00000266441 LAMA1 PTPRM RAB12 MTCL1 NDUFV2 ENSG00000265257 ENSG00000288939 ANKRD12 NDUFV2-AS1 RALBP1 AP005432.2 PPP4R1 RAB31 VAPA AC006238.1
NAPG GNAL CHMP1B MPPE1 AP001269.4 IMPA2 TUBB6 AFG3L2 PRELID3A PSMG2 SPIRE1 SEH1L LDLRAD4 RNMT MIMS1 ROCK1 ESCO1 ABHD3 MIB1 GATA6 GATA6-AS1 RIOK3 RMC1 NPC1 LAMA3
TTC39C TTC39C-AS1 CABYR OSBPL1A IMPACT TAF4B KCTD1 DSC3 DSG2 AC021549.1 RNF125 ENSG00000263917 RNF138 ENSG00000265008 GAREM1 LOC112268208 MAPRE2 ZSCAN30 ZNF271P AC011815.1 ZNF24 INO80C ENSG00000267140 ENSG00000289891 RMP24
ENSG00000278986 RPRD1A ELP2 SLC39A6 ENSG00000288917 MOCOS COSMOC FHOD3 TPGS2 KIAA1328 EPG5 ATP5F1A HAUS1 SMAD2 ENSG00000286583 SMAD7 DYM C18orf32 AC100778.2 AC100778.3 MIR1539 ACAA2 SCARNA17 ENSG00000252139 ENSG00000267322
MYO5B CXXC1 SKA1 ME2 SMAD4 ENSG00000289868 MBD2 POLI ENSG00000277324 CCDC68 TCF4 LOC105372126 FECH ATP8B1 NEDD4L LMAN1 PMAIP1 RELCH PIGN ZCCHC2 AC064801.1 PHLPP1 KDSR KDSR-DT VPS4B
SERPINB5 DSEL DSEL-AS1 TIMM21 FBXO15 CNDP2 ZNF407 ZNF407-AS1 GALR1 ATP9B SLC66A2 HSBP1L1 RBFA TXNL4A AC090360.1 PARD6G MIER2 MADCAM1 TPGS1 ENSG00000266933 CDC34 BSG ENSG00000267751 HCN2 ENSG00000267036
RNF126 AC004156.1 FSTL3 PTBP1 ELANE MED16 RNU6-9 AC004528.1 ABCA7 GPX4 STK11 MIDN ENSG00000288704 CIRBP PWWP3A DAZAP1 REEP6 PCSK4 PLK5 AC027307.1 ADAMTSL5 TCF3 AC005256.1 ATP8B3 KLF16
ABHD17A ADAT3 SCAMP4 CSNK1G2 MKNK2 IZUMO4 MOB3A AP3D1 PLEKHJ1 SF3A2 SPPL2B LSM7 LINC01775 GNG7 SGTA ZNF555 ZNF57 ZNF77 ENSG00000288906 TLE6 TLE5 GNA11 CELF5 FZR1 TEKTIP1
MFSD12 AC005786.2 HMG20B TBXA2R CACTIN-AS1 CACTIN TJP3 MATK ZFR2 DAPK3 PIAS4 ZBTB7A MAP2K2 SIRT6 ANKRD24 YJU2 ENSG00000280247 MPND CHAF1A HDGFL2 AC011498.1 PLIN5 TIPE1 MYDGF DPP9
TICAM1 PLIN3 UHRF1 KDM4B RPL36 HSD11B1L MICOS13 NRTN VMAC ENSG00000267314 RANBP3 RANBP3-DT RFX2 CLPP AC011491.3 ALKBH7 GTF2F1 ENSG00000214347 MIR6790 SLC25A23 TNFSF9 TRIP10 GPR108 MIR6791 SH2D3A
ZNF557 MBD3L3 INSR ARHGEF18 ENSG00000267852 ENSG00000267952 ZNF358 PNPLA6 CAMSAP3 MIR6792 STXBP2 AC008763.1 TRAPPC5 EVI5L LRRC8E SNAPC2 TIMM44 AC010336.8 FBN3 CERS4 CD320 KANK3 RAB11B MIR4999 RAB11B-AS1
MARCHF2 ZNF414 ADAMTS10 ZNF558 MBD3L1 AC008734.2 ZNF699 ZNF561 ZNF561-AS1 ZNF562 ENSG00000196605 FBXL12 LOC124900430 RPL10P15 UBL5 PIN1 PIN1-DT COL5A3 SHFL PPAN PPAN-P2RY11 DNMT1 MIR4322 S1PR2 MRPL4
AC011511.3 ICAM5 ENSG00000167807 FDX2 ICAM3 TYK2 CDC37 MIR1181 KEAP1 ATG4D KRI1 CDKN2D SLC44A2 ILF3 ILF3-DT DNM2 MIR638 TMED1 C19orf38 CARM1 YIPF2 TIMM29 SMARCA4 LDLR SPC24
KANK2 DOCK6 RAB3D TMEM205 CCDC159 EPOR PRKCSH ODAD3 ELAVL3 ZNF653 ENSG00000267477 ZNF627 ZNF823 ZNF44 ZNF799 ENSG00000268744 ZNF443 ENSG00000268870 ZNF709 ENSG00000269755 ZNF791 ZNF490 ENSG00000269242 MAN2B1 WDR83
DHPS ENSG00000285589 TNPO2 HOOK2 RNASEH2A DNASE2 AC020934.2 SYCE2 MIR5695 RAD23A GADD45GIP1 DAND5 TRMT1 NACC1 IER2 AC011446.3 YJU2B MRI1 BRME1 CC2D1A DCAF15 MISP3 AC011509.3 ENSG00000267147 ENSG00000266913
PKN1 GIPC1 DNAJB1 TECR MIR639 NDUFB7 ADGRE3 ZNF333 ADGRE2 SYDE1 HACL2 MIR6795 BRD4 AKAP8 AKAP8L WIZ TPM4 ENSG00000279198 RAB8A AP1M1 AC020911.3 EPS15L1 ENSG00000289330 MED26 ENSG00000141979
TMEM38A SMIM7 ENSG00000268790 SIN3B MYO9B HAUS8 USE1 OCEL1 MRPL34 DDA1 TMEM221 SLC27A1 PGLS PGLS-DT COLGALT1 MAP1S FCHO1 ARRDC2 MAST3 IFI30 MPV17L2 RAB3A AC005759.1 PDE4C JUND
MIR3188 ELL UBA52 REX1BD KLHL26 CRTC1 UPF1 SUGP2 ARMC6 SLC25A42 ENSG00000213999 ENSG00000064489 RFXANK BORCS8 GATAD2A TSSK6 NDUFA13 ENSG00000258674 CILP2 ATP13A1 ZNF14 ENSG00000269107 ENSG00000283201 AC092329.4 LINC00662
LINC02987 ENSG00000283403 LOC100420587 VSTM2B AC011474.2 PLEKHF1 C19orf12 ENSG00000289030 CCNE1 URI1 ZNF536 TSHZ3 ZNF507 DPY19L3 DPY19L3-DT PDCD5 ANKRD27 RGS9BP NUDT19 ENSG00000267475 CEP89 FAAP24 RHPN2 GPATCH1 AC008738.1
ENSG00000289378 CEBPA CEBPA-DT CEBPG PEPD CHST8 GARRE1 AC010504.1 GPI PDCD2L ZNF181 AC020910.5 ZNF599 ZNF792 GRAMD1A ENSG00000269303 SCN1B FXYD5 LSR USF2 DMKN TMEM147 TMEM147-AS1 AD000090.1 HAUS5
HAUS5-DT RBM42 UPK1A ENSG00000226510 KMT2B IGFLR1 PROSER3 ARHGAP33 APLP1 NFKBID ENSG00000280194 LRFN3 ALKBH6 ENSG00000248101 LOC101927572 WDR62 THAP8 TBCB POLR2I CAPNS1 ZNF146 ZNF565 ZFP14 ZFP82 ZNF566
ZNF566-AS1 AC092295.1 ZNF260 ZNF529 ZNF529-AS1 ZNF382 ZNF461 ZNF790 ZNF345 ENSG00000291239 ZNF420 AC010632.1 ZNF585B ZNF527 ZNF793 ZNF793-AS1 ZNF607 ENSG00000267552 SIPA1L3 WDR87 DPF1 PPP1R14A SPINT2 C19orf33 YIF1B
CATSPERG AC005625.1 PSMD8 GGN SPRED3 TSLIG3C RYR1 MAP4K1-AS1 ACTN4 CAPN12 HNRNPL SIRT2 NFKBIB FBXO17 AC011455.6 FBXO27 PAK4 ENSG00000269172 LRFN1 GMFG SAMD4B AC011445.2 PAF1 MED29 RPS16
SUPT5H TIMM50 DYRK1B PSMC4 MAP3K10 AKT2 PLD3 C19orf47 PRX SERTAD3 BLVRB SPTBN4 SHKBP1 NUMBL ITPKC COQ8B RAB4B ENSG00000171570 EGLN2 CYP2S1 HNRNPUL1 CCDC97 LOC105372401 TMEM91 TGFB1
B9D2 EXOSC5 BCKDHA DMRTC2 LYPD4 RPS19 ARHGEF1 RABAC1 ZNF574 ENSG00000289115 POU2F2 ENSG00000254887 MIR4323 DEDD2 ZNF526 GSK3A ENSG00000279539 ERF ENSG00000268643 PAFAH1B3 PRR19 ENSG00000213904 PHLDB3 ETHE1 ZNF575
XRCC1 PINLYP L34079.3 ZNF576 IRGQ SRRM5 CADM4 SMG9 ZNF283 ZNF112 ENSG00000267173 ZNF285 ZNF180 NECTIN2 APOE CLPTM1 AC011481.1 RELB CLASRP ZNF296 ENSG00000267348 PPP1R37 TRAPPC6A BLOC1S3 MARK4
KLC3 PPP1R13L POLR1G FOSB RTN2 PPM1N VASP OPA3 EML2-AS1 EML2 QPCTL SNRPD2 ENSG00000279407 ENSG00000267395 DMWD SYMPK MYPOP NOVA2 CCDC61 HIF3A CCDC8 CALM3 PPP5D1P ENSG00000279161 DACT3
DACT3-AS1 SLC1A5 AC008622.2 ARHGAP35 NPAS1 MIR3190 MIR3191 LOC124904731 CCDC9 AC008532.1 INAFM1 DHX34 ENSG00000288827 NAPA BICRA BICRA-AS2 SELENOW LIG1 ZSWIM9 AC011466.1 ODAD1 EMP3 SYNGR4 TMEM143 CYTH2
LOC105372430 LMTK3 SACK1E SPHK2 AC022154.1 CA11 FUT1 BCAT2 NUCB1 BAX AC026803.2 GYS1 RUVBL2 SAXO3 KCNA7 SNRNP70 PPFIA3 TRPM4 AC011450.1 DKKL1 SLC17A7 PIH1D1 ALDH16A1 FLT3LG ENSG00000273189
RPS11 PRRG2 NOSIP PRR12 SCAF1 BCL2L12 IRF3 PRMT1 TSKS AP2A1 LOC105372435 MED25 PNKP TBC1D17 AKT1S1 VRK3 ZNF473 ZNF473CR ZNF473-AS1 MYH14 KCNC3 NR1H2 POLD1 JOSD2 SHANK1
C19orf48P ENSG00000269495 KLK8 ENSG00000269403 SPACA6 ZNF841 ZNF616 PPP2R1A ZNF836 ENSG00000267827 AC010320.1 ZNF766 ZNF880 ZNF528 ZNF528-AS1 ZNF808 ZNF701 ZNF611 ZNF28 ZNF468 ZNF888 ENSG00000269646 ZNF321P ZNF816 ZNF816-ZNF321P
ZNF160 ZNF677 ZNF845 ZNF525 ZNF765 ZNF761 TPM3P9 ZNF813 MYADM ENSG00000228323 CACNG8 MIR935 MBOAT7 TSEN34 LENG8 LENG8-AS1 EPS8L1 PPP1R12C AC010327.8 TNNT1 TNNI3 DNAAF3 LOC124904795 SYT5 AC010327.5
AC010327.7 PPP6R1 HSPBP1 KMT5C AC020922.4 COX6B2 TMEM190 UBE2S ZNF628 ENSG00000269859 NAT14 ZNF579 ZNF524 FIZ1 ZNF784 ZNF581 U2AF2 EPN1 AC008735.2 ZNF787 ZSCAN5A ZSCAN5A-AS1 AC006116.9 ZNF542P ZNF582
ZNF582-DT ZNF583 ZNF667-AS1 ZNF667 ZNF471 ZFP28 ZFP28-DT ZNF470 ZNF470-DT ZNF71 ZIM2-AS1 ZNF805 ZNF460 ZNF460-AS1 ZNF304 AC005261.2 ZNF550 ZNF134 TPRG1LP1 ZNF776 ZNF552 ZNF256 ZNF606 ZNF606-AS1 ZNF329
ZNF544 ENSG00000283515 ZNF8-ERVK3-1 ZNF8-DT ZNF8 ZSCAN22 LOC105372480 A1BG-AS1 ZNF497 ENSG00000252211 ENSG00000268230 ENSG00000269054 ZNF837 ZNF584 ENSG00000232098 ZNF324 ZNF446 AC012313.7 SLC27A5 ZBTB45 TRIM28 RN7SL525P ENSG00000267858 MZF1 RPL23AP79
TMEM18 TMEM18-DT SNTG2 SNTG2-AS1 ENSG00000290112 EIPR1 RNASEH1 RNASEH1-DT ENSG00000286905 KIDINS220 MBOAT2 ENSG00000290023 AC093904.1 ITGB1BP1 CPSF3 IAH1 ADAM17 ENSG00000271855 YWHAQ TAF1B KLF11 RRM2 HPCAL1 LOC101929691 ODC1
ENSG00000257135 PDIA6 SLC66A3 ROCK2 E2F6 LPIN1 SMC6 GEN1 LINC01376 MIR4757 TTC32 ENSG00000271991 LAPTM4A ENSG00000223734 PUM2 HS1BP3 ATAD2B UBXN2A FKBP1B SF3B6 FAM228B TP53I3 PFN4 ITSN2 NCOA1
CENPO PTRHD1 DNAJC27 DNAJC27-AS1 ENSG00000289567 ASXL2 KIF3C RAB10 GAREM2 DPYSL5 MAPRE3 OST4 KHK ABHD1 PREB SLC5A6 ATRAID CAD EIF2B4 SNX17 PPM1G NRBP1 FNDC4 ZNF512 ENSG00000259080
CCDC121 GPN1 PPP1CB LOC100505774 WDR43 GALNT14 MEMO1 DPY30 ENSG00000288937 SLC30A6 SLC30A6-DT BIRC6 TTC27 ENSG00000119812 FEZ2 STRN QPCT CYP1B1 CYP1B1-AS1 ATL2 ENSG00000271443 HNRNPLL PKDCC EML4 COX7A2L
MTA3 KCNG3 AC010883.3 ZFP36L2 LINC01126 PLEKHH2 PPM1B ENSG00000273106 ENSG00000285542 SRBD1 SOCS5 ENSG00000222005 EPCAM MSH6 FBXO11 LOC100506235 FOXN2 LOC105374593 PPP1R21 ENSG00000272663 PSME4 ACYP2 CIMIP6 SPTBN1 RTN4
MTIF2 CCDC88A CCDC85A VRK2 AC068193.1 PAPOLG REL REL-DT SANBR AHSA2P XPO1 LOC107985767 ENSG00000289855 FAM161A ENSG00000289247 EHBP1 UGP2 ENSG00000289943 VPS54 PELI1 AFTPH ENSG00000260101 SERTAD2 ENSG00000288986 SLC1A4
CEP68 LINC02245 RAB1A ACTR2 ENSG00000273763 MEIS1 ENSG00000226819 PPP3R1 AC017083.1 PPP3R1-AS1 APLF FBXO48 PROKR1 GFPT1 AAK1 ANXA4 GMCL1 PCBP1 PCBP1-AS1 PCYOX1 TIMCC AC022201.2 ADD2 VAX2 ENSG00000277764
TEX261 LOC105374796 ENSG00000258881 NAGK AC007881.3 MCEE MPHOSPH10 ZNF638 EXOC6B SPR SMYD5 PRADC1 CCT7 ALMS1 ENSG00000285068 TPRKB DGUOK TET3 ENSG00000257800 MOB1A MTHFD2 AC073263.2 DCTN1 WDR54 ENSG00000159239
C2orf81 RTKN INO80B INO80B-WBP1 TTC31 CCDC142 PCGF1 AUP1 HTRA2 DOK1 SEMA4F POLE4 TMSB10 AC022210.2 KCMF1 ENSG00000290085 TCF7L1 TGOLN2 ENSG00000290110 SH2D6 AC062037.3 MAT2A PARTICL TMEM150A USP39
C2orf68 ST3GAL5 ENSG00000232504 IMMT AC009309.1 KDM3A CHMP3 RNF103 RNU2-63P LOC105374852 KRCC1 FOXI3 MRPS5 ZNF892 ENSG00000289370 KCNIP3 ADRA2B TMEM127 CIAO1 SNRNP200 NCAPH ARID5A KANSL3 CNNM4 CNNM3
ENSG00000289135 ANKRD39 SEMA4C ACTR1B TMEM131 VWA3B INPP4A TSGA10 AC079447.1 C2orf15 REV1 AFF3 AC092667.1 CHST10 PDCL3 CNOT11 RNF149 MIR5696 MAP4K4 SLC9A2 NCK2 GCC2 LIMS1 GCC2-AS1 CCDC138
SEPTIN10 SOWAHC NPHP1 ACOXL BCL2L11 TMEM87B AC093675.1 ZC3H6 TTL SLC20A1 ENSG00000237753 CKAP2L MIR1302-3 ENSG00000287165 WASH2P SLC35F5 ACTR3 AC110769.2 INSIG2 STEAP3 DBI C2orf76 PTPN4 EPB41L5 TMEM185B
RALB TFCP2L1 RNU4ATAC ENSG00000265451 NIFK TSN BIN1 MAP3K2 MAP3K2-DT AC068282.2 MIR4783 IWS1 SAP130 UGGT1 ENSG00000289982 HS6ST1 SMPD4 MZT2B VMA22 IMP4 PTPN18 ARHGEF4 ARHGEF4-AS1 FAM168B SMPD4BP
MZT2A CDRT15P3 GPR39 NCKAP5-AS2 CCNT2 ENSG00000224043 DARS1 DARS1-AS1 CXCR4 QTMAN ENSG00000232606 ENSG00000287115 ORC4 MBD5 LYPD6B LYPD6 MMADHC MMADHC-DT RIF1 STAM2 AC079790.2 FMNL2 ARL6IP6 PRPF40A GPD2
ACVR1C UPP2 ACVR1 TANC1 WDSUB1 MARCHF7 AC009961.1 RBMS1 TANK ENSG00000224467 GCA COBLL1 TTC21B SCN9A STK39 CERS6 PPIG PHOSPHO2 CFAP210 ENSG00000213160 UBR3 GORASP2 DCAF17 METTL8 CYBRD1
DYNC1I2 SLC25A12 ITGA6 PDK1 ENSG00000225205 CDCA7 SP3 OLA1 GPR155 ENSG00000226853 ATF2 MIR933 AC096649.1 LNPK HOXD8 HOXD3 HOXD1 HAGLR MIR7704 HNRNPA3 AC079305.3 MIR4444-1 NFE2L2 AC079305.1 PDE11A
RBM45 OSBPL6 PRKRA PJVK FKBP7 PLEKHA3 ENSG00000237298 SESTD1 ZNF385B MIR1258 ITGA4 ITPRID2 ENSG00000260742 DNAJC10 NCKAP1 ITGAV HIBCH INPP1 MFSD6 NEMP2 NEMP2-DT GLS AC005540.1 STAT1 MYO1B
MYO1B-AS1 NABP1 ENSG00000288900 SLC39A10 STK17B HECW2 PGAP1 ANKRD44 ENSG00000225979 COQ10B HSPE1 HSPD1 HSPE1-MOB4 MOB4 SATB2 SATB2-AS1 SPATS2L KCTD18 SGO2 BZW1 BZW1-AS1 CLK1 ORC2 ENSG00000183308 NDUFB3
HYCC2 CFLAR CASP8 STRADB TRAK2 ALS2 FZD7 AC069148.1 SUMO1 BMPR2 AC064836.3 ENSG00000289490 ICA1L NBEAL1 CYP20A1 ENSG00000289294 ABI2 RAPH1 PARD3B ADAM23 METTL21A FZD5 IDH1 IDH1-AS1 MAP2
RPE KANSL1L AC006994.2 ERBB4 SPAG16 ENSG00000196096 ATIC AC092844.1 PECR TMEM169 SMARCAL1 ENSG00000235042 ARPC2 AAMP PNKD TMBIM1 CTDSP1 AC021016.3 USP37 CNOT9 BCS1L ZNF142 TTLL4 WNT6 IHH
NHEJ1 CNPPD1 ENSG00000290093 ZFAND2B ANKZF1 ATG9A TUBA4A TUBA4B DNAJB2 MIR153-1 PTPRN DNPEP DNPEP-AS1 GMPPA AC053503.5 CHPF TMEM198 STK11IP SLC4A3 CT75 FARSB WDFY1 ENSG00000286239 MRPL44 SERPINE2
CUL3 RHBDD1 ENSG00000290086 COL4A4 COL4A3 DNER TRIP12 FBXO36 CAB39 C2orf72 NUCLEOLIN LINC00471 PTMA NPPC ALPP ALPG EIF4E2 TIGD1 MIR5001 GIGYF2 HJURP SH3BP4 AGAP1 LRRFIP1 ILKAP
ASB1 HDAC4 HDAC4-AS1 GPC1 ANKMY1 AC124862.1 DUSP28 CAPN10 CAPN10-DT ENSG00000225521 HDLBP SEPTIN2 FARP2 STK25 ENSG00000289555 BOK LOC105373974 ATG4B THAP4 ING5 D2HGDH AC114730.1 ENSG00000235151 ENSG00000233806 LINC03100
ENSG00000291147 C20orf96 ZCCHC3 SOX12 NRSN2-AS1 NRSN2 RBCK1 SRXN1 SCRT2 ENSG00000270299 FAM110A PSMF1 AL110114.1 RAD21L1 NSFL1C STK35 SNRPB NOP56 MIR1292 PTPRA LZTS3 ENSG00000289183 SLC4A11 AL109976.1 DNAAF9
ATRN ADISSP CDC25B ENSG00000274949 AP5S1 MAVS PANK2 ENSG00000229539 RNF24 SMOX PRNP PCNA CDS2 GPCPD1 CHGB TMX4 ENSG00000229766 PLCB4 BTBD3 SEL1L2 MACROD2 KIF16B DSTN SNX5 MGME1
ZNF133 DZANK1 POLR3F DTD1 RIN2 AL121761.1 NAA20 CFAP61 CRNKL1 RALGAPA2 KIZ XRN2 AL117332.1 NKX2-4 ENSG00000289431 FOXA2 NXT1 LINC01431 GZF1 NAPB CST3 ACSS1 ENTPD6 PYGB ABHD12
GINS1 NINL NANP ZNF337-AS1 ZNF337 ENSG00000226465 HM13 HM13-AS1 BCL2L1 TPX2 ENSG00000289492 ENSG00000226239 TM9SF4 POFUT1 PLAGL2 ASXL1 NOL4L DNMT3B MAPRE1 SNTA1 CBFA2T2 E2F1 PXMP4 CHMP4B ZNF341-AS1
RALY RALY-AS1 RPS2P1 AHCY DYNLRB1 PIGU TP53INP2 NCOA6 GGT7 ACSS2 MYH7B GSS TRPC4AP AL356652.1 MMP24 MMP24OS ENSG00000235214 EIF6 GDF5 CEP250 ERGIC3 SPAG4 PHF20 AL035420.1 NORAD
DLGAP4 TGIF2 DLGAP4-AS1 RAB5IF DSN1 MTCL2 SAMHD1 RBL1 AL136172.1 MROH8 RPN2 SRC SNHG11 ACTR5 PPP1R16B DHX35 ENSG00000261431 AL023803.3 MAFB PLCG1 PLCG1-AS1 ZHX3 LPIN3 L3MBTL1 MYBL2
TOX2 OSER1 OSER1-DT TTPAL SERINC3 RIMS4 YWHAB AL008725.1 PABPC1L STK4 STK4-DT SYS1 SYS1-DBNDD2 DBNDD2 DNTTIP1 WFDC3 TNNC2 SNX21 PLTP ZNF335 SLC12A5 SLC12A5-AS1 NCOA5 SLC35H1 LOC124904917
ELMO2 EYA2 NCOA3 ARFGEF2 CSE1L CSE1L-DT STAU1 ZNFX1 ZFAS1 SNORD12C ENSG00000274760 ENSG00000277830 KCNB1 B4GALT5 SNAI1 CEBPB CEBPB-AS1 PTPN1 RIPOR3 PARD6B ZFP64 ZNF217 PFDN4 MIMS2 RTF2
BMP7 LOC112268270 RBM38 PMEPA1 NKILA RAB22A ENSG00000291067 STX16 STX16-NPEPL1 GNAS NELFCD ENSG00000285091 ATP5F1E ENSG00000289837 PRELID3B LSM14B ENSG00000289236 PSMA7 SS18L1 ENSG00000130703 ADRM1 LAMA5 RPS21 RPS21-DT SLCO4A1
AL357033.1 OGFR OGFR-AS1 TCFL5 DIDO1 GID8 MIR124-3 YTHDF1 PPDPF PTK6 HELZ2 STMN3 TPD52L2 ENSG00000268858 ENSG00000290226 DNAJC5 MIR647 MIR1914 UCKL1 PRPF6 TCEA2 OPRL1 RGS19 MYT1 AL121581.2
PCMTD2 LOC102724159 RBM11 HSPA13 USP25 CXADR BTG3 MRPL39 APP HEMK2 LTN1 USP16 AF129075.2 CCT8 ENSG00000156273 SOD1 ENSG00000234509 SCAF4 HUNK MIS18A URB1 ENSG00000256073 EVA1C CFAP298 CFAP298-TCP10L
SYNJ1 PAXBP1-AS1 OLIG2 OLIG1 AP000282.1 ENSG00000223799 IL10RB IFNAR1 ENSG00000289238 TMEM50B DNAJC28 GART SON DONSON ITSN1 CRYZL1 SLC5A3 MRPS6 ENSG00000272657 RCAN1 ENSG00000288711 SETD4 ENSG00000236677 CBR1 ENSG00000289001
CBR3 CBR3-AS1 DOP1B MORC3 AP000692.2 CHAF1B SIM2 HLCS TTC3 PIGP VPS26C AP001412.1 DYRK1A AP001437.1 AP001437.2 ETS2 PSMG1 AF129408.1 BRWD1 ENSG00000255568 GET1 GET1-SH3BGR BACE2 MIR3197 ENSG00000227702
RIPK4 ENSG00000289513 RSPH1 RSPH1-DT SLC37A1 NDUFV3 PKNOX1 PDXK CSTB RRP1 ENSG00000288593 TRAPPC10 PFKL CFAP410 AP001062.2 LOC124905069 LRRC3 LRRC3-DT UBE2G2 ENSG00000236519 SUMO3 PTTG1IP ENSG00000289009 SLX9 LINC01547
ADARB1 SSR4P1 POFUT2 ENSG00000223768 COL18A1 ENSG00000273796 SLC19A1 ENSG00000288885 PCBP3 LOC101928796 COL6A1 LSS MCM3AP-AS1 MCM3AP YBEY C21orf58 PCNT DIP2A ENSG00000289421 PRMT2 ENSG00000289511 IL17RA TMEM121B LINC01664 HDHD5
HDHD5-AS1 CECR2 BCL2L13 ATP6V1E1 DGCR5 DGCR2 ESS2 GSC2 SLC25A1 CLTCL1 ENSG00000287146 HIRA MRPL40 UFD1 CDC45 SEPTIN5 SEPT5-GP1BB GP1BB COMT TXNRD2 TANGO2 DGCR8 TRMT2A RANBP1 ZDHHC8
CCDC188 LINC00896 RTN4R PRODHLP DGCR6L AC007663.3 ZNF74 KLHL22 MED15 TMEM191A SNAP29 PI4KA CRKL THAP7 THAP7-AS1 UBE2L3 YDJC LOC107985532 MIR301B MIR130B ENSG00000284630 PPIL2 YPEL1 MAPK1 PPM1F
ENSG00000224086 TOP3B ZNF280B PRAME PRAME-AS RSPH14 RAB36 BCR BCRP8 ZDHHC8BP AP000345.2 GUSBP11 ENSG00000290440 ZNF70 CHCHD10 SMARCB1 MIF CABIN1 SPECC1L ENSG00000215464 SPECC1L-ADORA2A ADORA2A SNRPD3 GUCD1 GGT1
LRRC75B HPS4 SRRD TPST2 MIAT ENSG00000226912 Z99774.1 MIATNB ENSG00000275942 ENSG00000276991 PITPNB TTC28-AS1 ENSG00000277460 TTC28 XBP1 Z93930.2 ZNRF3 KREMEN1 GAS2L1 AP1B1 ENSG00000290778 NIPSNAP1 NF2 ZMAT5 UQCR10
MTMR3 AC003681.1 LIF LIF-AS2 CASTOR1 RNF215 SLC35E4 DUSP18 MORC2 TUG1 SMTN SELENOM RNF185 MIR3928 LIMK2 PATZ1 ENSG00000213888 DRG1 EIF4ENIF1 AL096701.4 SFI1 PISD PRR14L DEPDC5 YWHAH
ENSG00000230866 FBXO7 SYN3 LINC01399 TOM1 AL008635.1 HMOX1 MCM5 RBFOX2 Z95114.4 MIR6819 MYH9 MYH9-DT TXN2 FOXRED2 EIF3D CACNG2 ENSG00000234688 KCTD17 MFNG CARD10 CDC42EP1 GGA1 SH3BP1 ENSG00000285304
LGALS1 ENSG00000100101 NOL12 TRIOBP GCAT MICALL1 MAFF PLA2G6 TPTEP2-CSNK1E ENSG00000291015 KCNJ4 KDELR3 DDX17 DMC1 JOSD1 SUN2 DNAL4 NPTXR APOBEC3C ENSG00000284554 TAB1 MIEF1 ATF4 ADSL ENSG00000284431
SGSM3 MRTFA ST13 XPNPEP3 RBX1 EP300 MIR1281 ZC3H7B TEF ACO2 TOB2 ENSG00000289841 PHF5A POLR3H PMM1 SREBF2 TNFRSF13C SEPTIN3 NAGA Z99716.2 PHETA2 SMDT1 NDUFA6 NDUFA6-DT AL021878.2
TCF20 ENSG00000182057 LINC01315 SERHL RRP7A SERHL2 POLDIP3 Z93241.1 RNU12 CYB5R3 A4GALT ARFGAP3 PACSIN2 TTLL1 TTLL12 SCUBE1 SAMM50 RTL6 KIAA0930 SIRAL2 FBLN1 ATXN10 LOC124905134 ENSG00000182257 ENSG00000241990
AL121672.3 ENSG00000235159 ENSG00000289044 PPARA CDPF1 ENSG00000289858 TRMU CELSR1 ENSG00000288754 TBC1D22A TRCR1 TAFA5 ZBED4 ALG12 CRELD2 PIM3 SELENOO TRABD-AS1 TUBGCP6 ENSG00000288871 HDAC10 MAPK12 PLXNB2 PPP6R2 SBF1
